# 8-hydroxy-2'-deoxyguanosine DNA binding (GO:1905773)

Organism: Mus musculus
Source: miEAA, GO Annotations indirect mature

microRNAs (12):
- mmu-miR-452-3p
- mmu-miR-466d-5p
- mmu-miR-466h-5p
- mmu-miR-466i-5p
- mmu-miR-466j
- mmu-miR-466k
- mmu-miR-466l-5p
- mmu-miR-466m-5p
- mmu-miR-466n-5p
- mmu-miR-5104
- mmu-miR-669m-5p
- mmu-miR-871-5p
